# lipid droplet disassembly

Organism: Macaca mulatta
Source: Gene Ontology annotations
Aspect: biological process
Evidence codes: IEA electronic annotation

The disaggregation of a lipid particle into its constituent components.

Genes annotated directly: involved in, IEA (5):
PRKAA1, PRKAA2, LOC712661, PNPLA2, PLIN3

Identifier: GO:1905691
Synonyms: adiposome disassembly; lipid body disassembly; lipid droplet reserve breakdown; lipid particle disassembly
Parent terms: is a lipid droplet organization; is a organelle disassembly
